Organism: Homo sapiens
Source: miEAA, NPInter mature

microRNAs (1):
hsa-miR-510-5p

microRNA set: NLRC5
